# GO0043197 dendritic spine

Organism: Rattus norvegicus
Source: miEAA, miRWalk GO mature

microRNAs (7):
- rno-miR-132-3p
- rno-miR-181a-5p
- rno-miR-18a-5p
- rno-miR-21-5p
- rno-miR-124-3p
- rno-miR-494-3p
- rno-miR-1-3p
